Organism: Canis lupus familiaris
Source: Gene Ontology annotations
Aspect: biological process
Evidence codes: IEA electronic annotation

Genes annotated directly (1):
- CX3CR1 (C-X3-C motif chemokine receptor 1): involved in, IEA

GO term: multiple spine synapse organization, single dendrite
A process that is carried out at the cellular level which results in the assembly, arrangement of constituent parts, or disassembly of a synapse between a multiple synapse bouton and a single dendrite.
Identifier: GO:0150090
Parent terms: is a multiple spine synapse organization
